cerebellum vermis lobule VI
Mus musculus, Alliance of Genome Resources curated wild-type expression

Identifier: EMAPA:35231
Parent terms: is a cerebellum vermis lobule
Aspect: anatomical structure

Genes expressed here (19):
- Acp2 (acid phosphatase 2, lysosomal): (TS28, immunohistochemistry) PMID:23780826
- Aldoc (aldolase C, fructose-bisphosphate): (TS28, immunohistochemistry) PMID:23780826
- Calb1 (calbindin 1): (TS28, immunohistochemistry) PMID:38251865
- Cdkn1b (cyclin dependent kinase inhibitor 1B): (TS28, immunohistochemistry) PMID:38251865; (TS28, immunohistochemistry) PMID:25288019; 1 more
- Cntn1 (contactin 1): (TS27, immunohistochemistry) PMID:25820347
- Efnb1 (ephrin B1): (TS27, immunohistochemistry) PMID:10495276
- Efnb2 (ephrin B2): (TS27, immunohistochemistry) PMID:10495276
- Efnb3 (ephrin B3): (TS27, immunohistochemistry) PMID:10495276
- Epha4 (Eph receptor A4): (TS27, immunohistochemistry) PMID:10495276
- Epha7 (Eph receptor A7): (TS27, immunohistochemistry) PMID:10640695; (TS27, immunohistochemistry) PMID:10495276
- Fgf18 (fibroblast growth factor 18): (TS28, RNA in situ) PMID:19544582
- Fgf3 (fibroblast growth factor 3): (TS27, RNA in situ) PMID:19544582; (TS28, RNA in situ) PMID:19544582
- Fgf6 (fibroblast growth factor 6): (TS27, RNA in situ) PMID:19544582; (TS28, RNA in situ) PMID:19544582
- Fgf7 (fibroblast growth factor 7): (TS28, RNA in situ) PMID:19544582
- Foxp2 (forkhead box P2): (TS28, immunohistochemistry) PMID:38251865; (TS28, immunohistochemistry) PMID:21935935; 1 more
- Nrgn (neurogranin): (TS28, immunohistochemistry) PMID:21592321
- Pcdh10 (protocadherin 10): (TS28, knock-in reporter) PMID:28542916
- Plcb4 (phospholipase C, beta 4): (TS27, immunohistochemistry) PMID:17436294; (TS28, immunohistochemistry) PMID:17436294
- Sst (somatostatin): (TS28, immunohistochemistry) PMID:11780120
